Organism: Mus musculus
Source: Rat Genome Database disease ontology annotations
Evidence codes: EXP inferred from experiment; IMP mutant phenotype; ISO sequence orthology

Genes annotated directly (58):
- a (nonagouti): EXP from CTD PMID:32937126
- Adamts3 (ADAM metallopeptidase with thrombospondin type 1 motif 3): ISO from ClinVar PMID:30450763
- Ahr (aryl-hydrocarbon receptor): ISO from CTD PMID:36093370
- Amn (amnionless): ISO from CTD PMID:17698245
- Apoa1 (apolipoprotein A-I): ISO from CTD PMID:20972769
- Bdkrb1 (bradykinin receptor, beta 1): severity, ISO PMID:12411434
- Calca (calcitonin/calcitonin-related polypeptide, alpha): ISO from CTD PMID:7508328
- Casp3 (caspase 3): ISO from CTD PMID:19874808
- Casp8 (caspase 8): ISO from CTD PMID:19874808
- Casp9 (caspase 9): ISO from CTD PMID:19874808
- Cat (catalase): ISO from CTD PMID:19874808
- Chat (choline O-acetyltransferase): ISO from ClinVar PMID:25741868
- Col2a1 (collagen, type II, alpha 1): ISO from CTD PMID:25194622
- Cxcl15 (C-X-C motif chemokine ligand 15): ISO from CTD PMID:19874808
- Dock8 (dedicator of cytokinesis 8): ISO from ClinVar PMID:25741868
- Elane (elastase, neutrophil expressed): treatment, ISO PMID:20860667
- Foxp3 (forkhead box P3): ISO from ClinVar PMID:28492532
- Gatm (glycine amidinotransferase (L-arginine:glycine amidinotransferase)): ISO from ClinVar PMID:25741868
- Gdf3 (growth differentiation factor 3): ISO from CTD PMID:22613031
- Gsr (glutathione reductase): ISO from CTD PMID:19874808
- Il11 (interleukin 11): ISO from CTD PMID:17980069
- Il18 (interleukin 18): ISO PMID:19497959
- Il1b (interleukin 1 beta): treatment, ISO PMID:2611121
- Il1rl1 (interleukin 1 receptor-like 1): ISO from CTD PMID:40097042
- Il4 (interleukin 4): treatment, ISO PMID:23972727
- Il6 (interleukin 6): ISO PMID:19118698; ISO from CTD PMID:19874808
- Ins2 (insulin II): ISO from CTD PMID:15628829
- Jak3 (Janus kinase 3): treatment, IMP PMID:25762693
- Kmt2a (lysine (K)-specific methyltransferase 2A): ISO from ClinVar PMID:25741868
- Kng1 (kininogen 1): ISO from CTD PMID:9719496
- Kng2 (kininogen 2): treatment, ISO PMID:20860667
- Lpcat2 (lysophosphatidylcholine acyltransferase 2): treatment, IMP PMID:23817078
- Map2k6 (mitogen-activated protein kinase kinase 6): ISO from CTD PMID:21544193
- Mettl14 (methyltransferase 14, N6-adenosine-methyltransferase subunit): ISO from CTD PMID:34648132
- Nek9 (NIMA (never in mitosis gene a)-related expressed kinase 9): ISO from ClinVar PMID:25741868
- Nos2 (nitric oxide synthase 2, inducible): ISO PMID:22019508
- Nr3c1 (nuclear receptor subfamily 3, group C, member 1): ISO PMID:19396522
- Oxt (oxytocin): ISO from CTD PMID:5067144
- Pkd1 (polycystin 1, transient receptor potential channel interacting): ISO from ClinVar PMID:25741868
- Pomc (pro-opiomelanocortin-alpha): ISO from CTD PMID:1459535
- Prelp (proline arginine-rich end leucine-rich repeat): ISO from ClinVar PMID:25741868
- Ptger3 (prostaglandin E receptor 3 (subtype EP3)): treatment, ISO PMID:8138964
- Ptgs2 (prostaglandin-endoperoxide synthase 2): ISO from CTD PMID:11820457
- Pthlh (parathyroid hormone-like peptide): ISO from CTD PMID:25035110
- Ptpn11 (protein tyrosine phosphatase, non-receptor type 11): ISO from ClinVar PMID:11992261
- Ryr1 (ryanodine receptor 1, skeletal muscle): ISO from ClinVar PMID:20839240
- Sec23b (SEC23 homolog B, COPII coat complex component): ISO from ClinVar PMID:19561605
- Serping1 (serine (or cysteine) peptidase inhibitor, clade G, member 1): ISO from ClinVar PMID:25741868
- Slc29a3 (solute carrier family 29 (nucleoside transporters), member 3): ISO from ClinVar PMID:18940313
- Slc9a1 (solute carrier family 9 (sodium/hydrogen exchanger), member 1): ISO from CTD PMID:20553904
- Slc9a2 (solute carrier family 9 (sodium/hydrogen exchanger), member 2): ISO from CTD PMID:20553904
- Slc9a3 (solute carrier family 9 (sodium/hydrogen exchanger), member 3): ISO from CTD PMID:20553904
- Sos1 (SOS Ras/Rac guanine nucleotide exchange factor 1): ISO from ClinVar PMID:25741868
- Spx (spexin hormone): ISO from CTD PMID:40320895
- Stat6 (signal transducer and activator of transcription 6): ISO from CTD PMID:15306842
- Tac1 (tachykinin 1): ISO from CTD PMID:7508328
- Tnf (tumor necrosis factor): ISO from CTD PMID:19874808
- Vip (vasoactive intestinal polypeptide): ISO from CTD PMID:7508328

Genes annotated directly: ISO from ClinVar (9):
Col1a1 Dnah11 Gab1 Myrf Nfasc Slc34a3 Slc6a9 Wdr35 Wdr45

Further genes annotated to more specific terms (112):
Kif19a, Slc12a1, Gusb, Plat, Tlr3, Mdfic, Myl9, Sufu, Ctsa, Prkar1a, Rit1, Map3k7, Otc, Mybphl, Rapsn, Sftpa1, Aqp3, Hmox1, Nsd1, Igf1, Cdan1, Galnt14, F2r, Chrna1, Serpinf1,
Tjp1, Sod2, Ubn1, Flt4, Fen1, Thsd1, Ccbe1, Ascc1, Foxc2, Scn3b, Gfap, Ehbp1l1, Gba1, Dhcr24, Prpf19, Ubiad1, Notch2, Lbr, Ryr3, Dmd, Vps13d, Mmp9, Cdc42, Aqp1, Crh,
Alb, Aars2, Abcc8, Slc26a3, Svopl, Acta1, Wdr44, Cdh8, Myo18a, Galt, Cp, Lztr1, Piezo1, Ntn1, Plau, Arid1a, Mgat2, Neu1, Mylk, Cln5, Gys2, Avpr1a, Slc17a5, Calcrl, Neb,
Cxcl2, Znhit3, Mocs2, Lars2, Serpine2, F2, Dnah14, Trio, Gldn, Vegfa, Aqp4, Cacna1b, Hc, Naxd, Ephb4, Cbl, Fzd6, Myom1, Kcnn4, Flvcr1, Arid1b, Hba-a2, Smarcb1, Pafah1b1, Cftr,
S100b, Ift122, Tk2, Serpina11, Hbb-b1, Shoc2, Nkx2-5, Rock2, Naxe, Kif1a, Icam1, Mocs3

Disease: Edema
Abnormal fluid accumulation in TISSUES or body cavities. Most cases of edema are present under the SKIN in SUBCUTANEOUS TISSUE.
Identifier: DOID:9000197
Synonyms: Anasarca; Dropsy; Hydrops
Parent terms: is a Signs and Symptoms
Child terms with annotated genes: brain edema (45); Cardiac Edema (3); Hydrops Fetalis (76)
